Organism: Homo sapiens
Source: DisGeNET, all sources
Class: Disease or Syndrome

Score below 0.1, mostly text-mined (27):
- ACACB (acetyl-CoA carboxylase beta)
- APP (amyloid beta precursor protein)
- BCL2A1 (BCL2 related protein A1)
- BGN (biglycan)
- CAST (calpastatin)
- CAT (catalase)
- CD70 (CD70 molecule)
- DCN (decorin)
- DEFB1 (defensin beta 1)
- F12 (coagulation factor XII)
- HSD17B10 (hydroxysteroid 17-beta dehydrogenase 10)
- HPD (4-hydroxyphenylpyruvate dioxygenase)
- PPP1R1A (protein phosphatase 1 regulatory inhibitor subunit 1A)
- TAS2R38 (taste 2 receptor member 38)
- PTEN (phosphatase and tensin homolog)
- S100A9 (S100 calcium binding protein A9)
- CCN6 (cellular communication network factor 6)
- AIM2 (absent in melanoma 2)
- FBXO8 (F-box protein 8)
- AGO2 (argonaute RISC catalytic component 2)
- VSX1 (visual system homeobox 1)
- ZDHHC2 (zDHHC palmitoyltransferase 2)
- PACC1 (proton activated chloride channel 1)
- RBPJP4 (RBPJ pseudogene 4)
- FBRS (fibrosin)
- OR10A4 (olfactory receptor family 10 subfamily A member 4)
- BOP

Disease: Dental Plaque
UMLS: C0011389
